Organism: Sus scrofa
Source: Gene Ontology annotations
Aspect: biological process
Evidence codes: IBA biological aspect of ancestor; IEA electronic annotation

Genes annotated directly (1):
- EFHB (EF-hand domain family member B): involved in, IBA; IEA

Further genes annotated to more specific terms (17):
- ACTN3 (actinin alpha 3)
- ATP2B4 (ATPase plasma membrane Ca2+ transporting 4)
- C10orf71
- CAMTA1 (calmodulin binding transcription activator 1)
- CHERP (calcium homeostasis endoplasmic reticulum protein)
- CHP2 (calcineurin like EF-hand protein 2)
- CIB1 (calcium and integrin binding 1)
- DYRK2 (dual specificity tyrosine phosphorylation regulated kinase 2)
- FHL2 (four and a half LIM domains 2)
- HOMER2 (homer scaffold protein 2)
- HOMER3 (homer scaffold protein 3)
- LMCD1 (LIM and cysteine rich domains 1)
- MYOZ1 (myozenin 1)
- PTBP1 (polypyrimidine tract binding protein 1)
- RCAN1 (regulator of calcineurin 1)
- SLC9A1 (solute carrier family 9 member A1)
- SPPL3 (signal peptide peptidase like 3)

GO term: regulation of calcineurin-NFAT signaling cascade
Any process that modulates the frequency, rate or extent of the calcineurin-NFAT signaling cascade.
Identifier: GO:0070884
Synonyms: regulation of calcineurin-NFAT signalling cascade
Parent terms: is a regulation of calcineurin-mediated signaling
Regulates: regulates calcineurin-NFAT signaling cascade
Child terms with annotated genes: negative regulation of calcineurin-NFAT signaling cascade (8); positive regulation of calcineurin-NFAT signaling cascade (9)
